# LENALIDOMIDE

Organism: Homo sapiens
Source: Harmonizome dataset DGIdb Drug Targets 2026
Set type: drug
Association: protein-drug associations by data aggregation and curation
Measurement: association by data aggregation

Genes (15):
- NCF4 (neutrophil cytosolic factor 4)
- TNFSF11 (TNF superfamily member 11)
- CRBN (cereblon)
- DDB1 (damage specific DNA binding protein 1)
- CUL4A (cullin 4A)
- VEGFB (vascular endothelial growth factor B)
- RBX1 (ring-box 1)
- VEGFC (vascular endothelial growth factor C)
- FGF2 (fibroblast growth factor 2)
- CTNNB1 (catenin beta 1)
- GSTP1 (glutathione S-transferase pi 1)
- TNF (tumor necrosis factor)
- VEGFA (vascular endothelial growth factor A)
- KDR (kinase insert domain receptor)
- TP53 (tumor protein p53)

Link: https://dgidb.org/results?searchType=drug&searchTerms=LENALIDOMIDE
